Gene set: 18081427-TableS8
Species: Homo sapiens
Database: Harmonizome dataset GeneSigDB Published Gene Signatures
Study: PMID:18081427
Link: http://genesigdb.org/genesigdb/signaturedetail.jsp?signatureId=18081427-TableS8
Set type: PubMedID
Association: gene-PubMedID associations by PubMedID of publication reporting gene signature
Measurement: association by data aggregation

Genes (725):
CX3CL1, SMARCA2, FAM43A, FGFRL1, MAP1LC3A, CADM1, GLUL, TMEM176B, CCNI, POLDIP2, TGIF1, NUDT14, CAVIN2, RNF157, MPZL1, HHAT, KCTD1, TTC28, FRY, ADHFE1, ULK1, PLAAT3, PGAP2, TIPARP, ITGB2,
AGPAT3, LCP1, STX6, SDR39U1, PON3, RASA2, YPEL3, BHLHE40, GLMP, FZD7, TCTN2, SIRT3, AP4M1, GNAQ, TTLL5, PADI1, C1QTNF1, RNF149, BCL2, ABCA1, ID1, ALDH3A1, CALD1, FMNL2, CAPZB,
WDR19, SLC22A23, SCUBE3, DALRD3, HACL2, MANBA, PCBD2, TNS1, MPV17, PRAMEF8, BKGD, ETFRF1, DDR1, SLC6A9, SYNPO, METTL26, AGTRAP, NPNT, SNAP47, CRY2, GGA2, ADIPOR1, PEX7, C22orf23, C11orf71,
RDH10, RCC2, PMP22, KLHL24, EIF3A, EXOSC10, BAIAP2L1, FADS1, NDUFA6, IGSF8, HINT2, ATP13A2, ECH1, DDIT3, CDS2, SNAPIN, IDH3B, VEGFB, PDK1, MAGI1, POLR3GL, H6PD, TMEM35B, POU3F1, IFT81,
ST3GAL5, TRPM4, YIPF2, NBEA, FBXO36, PSD3, MORN2, IFT172, NDUFV3, ID3, ADSS1, GATD1, LIPA, BTD, OSCP1, FUCA2, PLOD1, CAT, YPEL5, IVD, RAB22A, B9D1, NENF, LMBR1, TSPAN9,
AARSD1, DAG1, IGF2BP2, COQ8A, MTARC2, TLE6, ADCY10, BEX3, MPND, DYNC2I2, INPP5K, PRKCE, CAPN5, RGMB, MYO1E, ARSA, SLC6A6, AIPL1, DCXR, SLC31A2, MPC2, MICOS10, LAMP2, COTL1, KANK4,
NDST1, IL6R, ACAA1, MICOS13, ARHGAP12, KIZ, SOAT1, NR2C1, STAP2, CERK, ANK3, AZIN2, BACH2, MPDZ, IER5, RBPMS, SPG21, ZNF704, BABAM2, FZD5, PEX11A, GBP2, CLSTN1, LPGAT1, H3C4,
EEF2K, SH3D19, DTD1, RAB17, MYH9, MYO6, MAN1B1, GHR, RAB13, TEF, NME4, ACADSB, ARFIP2, PREX1, TPD52L1, GAS5, DENND2B, PGRMC2, CHCHD6, TGFBR3, SMARCC2, RBKS, BCL9, HSPA2, GLT8D1,
ROPN1L, NEU1, RNF44, RALGDS, GPR146, USP21, EPHX1, COL4A5, SLC46A1, METTL27, SPRY1, SERPINE2, MTA3, RABL6, EFHD2, IDH3G, DYSF, HACL1, SNN, VAMP4, FAM114A1, ALDH2, NICN1, TRMT2B, MAMDC2,
PCMTD1, LHFPL2, DYRK2, DECR2, SULF2, BMP7, RRAS, TBL1X, HBP1, ALKBH7, KIFAP3, MED16, MR1, STARD10, SCAPER, RTN3, IRF2BPL, PTPRG, PHYKPL, SLCO2A1, BST1, GREB1L, PKIG, NME3, NFS1,
NR1D2, IFT140, LIX1L, CSRP2, RAB24, FZD1, TXNDC16, DEDD, ZNF711, EBPL, FBXO28, TLE3, FAM234A, DENND1A, SAMD5, SNRPN, TMEM53, PDCD4, BIN3, CTSH, MNT, AKR1B10, ACBD6, ATXN1, CDON,
TANC2, SPEG, INHBB, DOCK6, ATF3, CNR1, VLDLR, HLCS, GRAMD1A, GPA33, BTBD2, TMTC4, AKT3, TSC22D3, ANKHD1, CNNM2, ORM1, ITGB5, UBE2H, SCX, HEXIM1, MAPK12, B4GALT6, ACADM, RABGAP1L,
KIF21B, PRDX5, AIF1L, CPNE3, CKB, MEF2C, ARVCF, NAXE, MTTP, DPCD, WDR26, UCKL1, ECE1, MCEE, PCK2, SLPI, SLC66A2, SDHB, ACTN1, H2AZ2, RCOR3, TP53INP2, CEP164, IFT57, NUPR1,
PIR, TMEM201, RAB6B, LITAF, SCARA5, STARD5, FHL1, UFC1, BAZ2B, ACOT13, LCMT2, IFFO2, BPHL, USP43, SLC1A4, H2BC13, NT5E, BCL2L11, PADI2, SDHC, MLPH, SEPTIN4, ARMC10, CALCOCO1, TMEM205,
ACSS2, SERPINH1, IL3RA, MYL12B, UGP2, MCCC2, EFHC1, CRYL1, PHPT1, BRD3, NIT1, ARHGEF6, DYNLL2, SVBP, CSNK1G2, AK4, RNF128, VDR, ARF3, TGFB3, LSP1, CSAD, CCPG1, GPNMB, TMEM127,
RABL2A, STK11IP, C1orf21, CARMIL1, CIRBP, ATP10D, APPL2, PLBD2, GALT, PADI3, MIMS2, PLCB1, ARHGEF25, PCYOX1, CELSR1, DDOST, SWAP70, IDUA, KCNH1, HFE, RABIF, PPP2R5C, ARID2, SFT2D2, IL18,
FAM234B, PIERCE2, IFT56, SMYD3, PDE4D, AK1, EMC9, IDNK, ABHD14B, CYP1B1, PALM2AKAP2, SEC14L2, DCP1B, LHX2, SIAE, ALDH7A1, AKR7A2, FLOT1, SLC26A2, P2RX4, CCDC28A, CHPT1, NREP, TMED4, SLC17A5,
CNPY2, MFN2, DYNC2LI1, MYLIP, PLPP3, RECK, NR2C2, HIP1, EVL, MVP, IMMP2L, IGFBP7, CPQ, LDB1, CXADR, CREG1, ZC3HAV1L, SDF2, RAB2B, MNS1, TMEM86A, TRAM2, POFUT1, RBMX, SKAP2,
DCAF6, RRP1B, OPTN, HEBP2, PNRC1, VSIR, SLC40A1, PXYLP1, RBM20, PIGY, FOXP1, CD99L2, IFT122, PEX19, ANGEL2, TPM2, RETREG2, ALDH9A1, GLRB, TTYH3, ABHD14A, LIMD2, NID1, RAB3D, CHST1,
RUFY3, CASP6, TRAPPC6A, ATP9A, ARL4A, CREBL2, TSPAN17, ALDOC, DMD, SERINC5, WDPCP, IKBIP, NME7, SLC15A2, C1R, EFNA5, MAF1, BCL7A, UBE4B, DENND1B, FBXO6, NECAP2, FAHD2A, PER2, GAS1,
MUL1, CR1L, TMEM141, SPTBN1, AQP5, SUCO, AAMDC, SERINC3, IFT43, BRI3BP, LARGE1, GDPD3, GADD45A, SUGCT, PNPLA7, AGMO, TNFRSF1B, ACOT2, ZBTB18, SESN3, TMEM44, MCCC1, MMD, PRDX6, GSTM1,
CD59, CASK, PDE4B, IGSF3, TOR1AIP2, HDDC3, ITM2B, CDA, PARD6G, OGFRL1, SLC29A1, USP54, STAT3, TP53INP1, PEX14, MTCL1, CTNND1, EID2, CD82, RNASET2, PHF20, PTGS1, MARCKS, TARDBP, SOX4,
FBXO32, CTNNB1, NHLRC3, CNST, FOXN3, AGO4, CCDC82, CXXC5, NAGLU, SPA17, GRINA, HEXB, F11R, CASP12, CXCR4, SERHL, MNDA, FARS2, UBA7, SRP9, LRATD2, STBD1, IQSEC2, SLC25A48, POGLUT3,
SLC43A2, CGN, FBLIM1, PLA1A, MCC, PTPRJ, FMR1, CFAP68, UBN1, ADAMTS9, DCAF8, KMT2E, L3HYPDH, ST6GALNAC3, LMAN2L, TAPBP, TATDN3, CPSF4L, BAMBI, PFDN2, HACD4, CLCN6, GSTM2, EXOC7, DBP,
TAP2, VSIG10, CEBPB, REST, PSMB9, PINK1, MUSTN1, DAB2IP, MSI2, PIK3IP1, PDZRN3, ARMC3, SLC9A9, HSDL2, BBIP1, TGM2, TOMM7, NDUFS2, ABHD4, MXRA8, PTK7, RBM25, ATL1, RENBP, WEE1,
OSBPL2, HSD17B11, SAP130, GSTM4, KDELR1, COQ8B, TIPRL, ACP2, GABARAPL1, KIF3A, C9orf50, DLX1, RASSF3, MMP14, XPR1, RIDA, CREBRF, CTNNBIP1, CHST12, H2BC4, GSPT2, IL13RA1, JAK1, TMSB4X, TMEM176A,
FBXL20, LIMD1, SARDH, MAN2B2, PAQR8, RHOC, CMBL, NIPSNAP2, ADD3, PTPRK, KHNYN, NAIP, GRAP, ARL8A, DOCK3, ACBD3, MINDY4, SORD, ALDH6A1, CYP2C18, KIAA0040, CCDC85B, CFAP126, SKIL, FAM149A,
STAU2, ZBTB10, ZKSCAN1, SMIM1, SQOR, RUSF1, TMEM140, SGCB, RAI1, PARM1, POGK, FAM110B, CNPPD1, IVNS1ABP, TBC1D16, CASP9, RILPL1, AEBP1, CTSO, PFDN5, EFEMP2, CCSER1, GPATCH2, ALDOA, INSL6,
IL11RA, GGH, LRRC8A, ERAP1, IFT74, LPL, PPP1R26, SIRT5, SLC35E3, PIGP, NUAK1, TMEM144, GLRX, RALY, BRD4, DOCK11, TMEM106C, GM2A, GSAP, PRXL2C, UBXN6, STX8, UBIAD1, C1orf53, DEPP1
